microRNA set: GO0005737 cytoplasm
Species: Homo sapiens
Database: miEAA, miRWalk GO mature

microRNAs (439):
hsa-miR-148b-5p, hsa-miR-1250-5p, hsa-miR-7-1-3p, hsa-miR-885-5p, hsa-miR-449b-5p, hsa-miR-133b, hsa-miR-504-5p, hsa-miR-330-5p, hsa-miR-589-3p, hsa-miR-142-5p, hsa-miR-187-3p, hsa-miR-26a-2-3p, hsa-miR-489-3p, hsa-miR-331-5p, hsa-miR-1914-5p, hsa-miR-320d, hsa-miR-455-3p, hsa-miR-337-3p, hsa-miR-520a-3p, hsa-miR-629-5p, hsa-miR-30c-2-3p, hsa-miR-1276, hsa-miR-378a-5p, hsa-miR-663a, hsa-miR-124-3p,
hsa-miR-19b-1-5p, hsa-miR-149-5p, hsa-miR-338-3p, hsa-miR-644a, hsa-miR-505-5p, hsa-miR-30b-5p, hsa-let-7c, hsa-miR-362-5p, hsa-miR-185-3p, hsa-miR-135a-5p, hsa-miR-200c-3p, hsa-miR-511-5p, hsa-miR-125b-2-3p, hsa-miR-335-5p, hsa-miR-99b-5p, hsa-miR-1297, hsa-miR-142-3p, hsa-miR-210-3p, hsa-miR-136-5p, hsa-miR-1225-5p, hsa-let-7b, hsa-miR-502-3p, hsa-miR-195-5p, hsa-miR-24-3p, hsa-miR-1237-3p,
hsa-miR-499a-5p, hsa-miR-610, hsa-miR-3605-3p, hsa-miR-152-3p, hsa-miR-134-5p, hsa-miR-1295a, hsa-miR-141-3p, hsa-miR-1307-3p, hsa-miR-652-3p, hsa-miR-181a-3p, hsa-miR-183-5p, hsa-miR-608, hsa-miR-106b-5p, hsa-miR-126-5p, hsa-miR-143-3p, hsa-miR-383-5p, hsa-miR-196a-5p, hsa-miR-146a-5p, hsa-miR-613, hsa-miR-2110, hsa-miR-1909-5p, hsa-miR-27b-3p, hsa-miR-302c-3p, hsa-miR-1-3p, hsa-miR-935,
hsa-miR-550a-5p, hsa-miR-125b-5p, hsa-miR-146a-3p, hsa-miR-320b, hsa-miR-31-5p, hsa-miR-302d-3p, hsa-miR-224-5p, hsa-miR-532-5p, hsa-miR-196b-3p, hsa-miR-34a-5p, hsa-miR-340-5p, hsa-miR-449a, hsa-miR-101-3p, hsa-miR-450a-5p, hsa-miR-500a-3p, hsa-miR-153-3p, hsa-let-7c-3p, hsa-miR-181c-5p, hsa-miR-378c, hsa-miR-20a-5p, hsa-miR-26b-5p, hsa-miR-29a-3p, hsa-miR-519d-3p, hsa-miR-130b-5p, hsa-miR-500a-5p,
hsa-miR-339-5p, hsa-miR-34b-3p, hsa-miR-519b-3p, hsa-miR-374b-5p, hsa-miR-485-5p, hsa-miR-30a-5p, hsa-miR-193a-3p, hsa-miR-548b-3p, hsa-miR-423-5p, hsa-miR-877-5p, hsa-miR-1301-3p, hsa-let-7a-5p, hsa-miR-877-3p, hsa-miR-380-5p, hsa-miR-194-5p, hsa-miR-562, hsa-miR-512-5p, hsa-miR-151a-3p, hsa-miR-10a-3p, hsa-miR-23a-3p, hsa-miR-128-3p, hsa-let-7i-5p, hsa-miR-1287-5p, hsa-miR-149-3p, hsa-miR-744-3p,
hsa-miR-146b-3p, hsa-miR-125a-3p, hsa-miR-296-3p, hsa-miR-200b-3p, hsa-miR-127-3p, hsa-miR-183-3p, hsa-miR-455-5p, hsa-miR-151a-5p, hsa-miR-1303, hsa-miR-196b-5p, hsa-miR-30a-3p, hsa-mir-31, hsa-miR-3909, hsa-miR-23b-3p, hsa-miR-598-3p, hsa-miR-25-3p, hsa-miR-421, hsa-miR-129-5p, hsa-miR-191-5p, hsa-miR-96-5p, hsa-miR-488-5p, hsa-let-7b-5p, hsa-miR-25-5p, hsa-miR-186-3p, hsa-miR-10b-5p,
hsa-miR-331-3p, hsa-miR-140-3p, hsa-miR-1229-3p, hsa-miR-374a-5p, hsa-miR-1224-5p, hsa-miR-340-3p, hsa-miR-942-5p, hsa-miR-20b-5p, hsa-miR-532-3p, hsa-miR-636, hsa-miR-513a-3p, hsa-miR-29c-3p, hsa-miR-296-5p, hsa-miR-204-5p, hsa-miR-422a, hsa-miR-378a-3p, hsa-miR-330-3p, hsa-miR-1227-3p, hsa-miR-3663-3p, hsa-miR-361-3p, hsa-miR-95-3p, hsa-miR-138-5p, hsa-miR-328-3p, hsa-miR-632, hsa-miR-425-3p,
hsa-miR-1228-3p, hsa-miR-618, hsa-miR-1910-5p, hsa-miR-19b-3p, hsa-miR-7-5p, hsa-miR-559, hsa-miR-106a-5p, hsa-miR-106b-3p, hsa-miR-150-5p, hsa-miR-637, hsa-miR-188-5p, hsa-miR-612, hsa-miR-582-5p, hsa-miR-660-5p, hsa-miR-4284, hsa-miR-29b-3p, hsa-let-7e-5p, hsa-miR-199a-5p, hsa-miR-323a-3p, hsa-miR-520c-3p, hsa-miR-147a, hsa-miR-671-5p, hsa-miR-3620-3p, hsa-miR-139-5p, hsa-miR-433-3p,
hsa-miR-301a-3p, hsa-miR-33b-5p, hsa-miR-30d-5p, hsa-miR-545-3p, hsa-miR-17-5p, hsa-miR-671-3p, hsa-miR-1908-5p, hsa-miR-15b-5p, hsa-miR-542-3p, hsa-miR-542-5p, hsa-miR-633, hsa-miR-342-3p, hsa-miR-3157-5p, hsa-miR-342-5p, hsa-miR-34a-3p, hsa-miR-1236-3p, hsa-miR-98-5p, hsa-mir-106b, hsa-miR-1245a, hsa-miR-769-5p, hsa-miR-630, hsa-let-7g-5p, hsa-miR-19a-3p, hsa-miR-155-3p, hsa-let-7e,
hsa-miR-491-5p, hsa-miR-100-5p, hsa-miR-181d-5p, hsa-miR-33a-5p, hsa-miR-766-3p, hsa-miR-519c-3p, hsa-miR-505-3p, hsa-miR-494-3p, hsa-miR-362-3p, hsa-miR-181b-5p, hsa-miR-21-5p, hsa-miR-135b-5p, hsa-miR-30c-5p, hsa-miR-874-3p, hsa-miR-375-3p, hsa-miR-1260b, hsa-miR-940, hsa-miR-3188, hsa-miR-122-5p, hsa-miR-18a-3p, hsa-miR-182-3p, hsa-let-7f-5p, hsa-miR-520h, hsa-miR-125a-5p, hsa-miR-99a-5p,
hsa-miR-130b-3p, hsa-miR-1914-3p, hsa-miR-30b-3p, hsa-miR-99b-3p, hsa-miR-363-3p, hsa-miR-629-3p, hsa-miR-148b-3p, hsa-miR-379-5p, hsa-miR-605-5p, hsa-miR-32-5p, hsa-miR-941, hsa-miR-200a-3p, hsa-miR-221-3p, hsa-miR-424-3p, hsa-miR-424-5p, hsa-miR-92b-5p, hsa-miR-548o-3p, hsa-miR-3615, hsa-miR-377-3p, hsa-miR-137-3p, hsa-miR-148a-3p, hsa-miR-27a-3p, hsa-miR-186-5p, hsa-miR-616-5p, hsa-miR-345-5p,
hsa-miR-522-3p, hsa-miR-1285-3p, hsa-miR-17-3p, hsa-miR-425-5p, hsa-miR-5787, hsa-miR-133a-3p, hsa-miR-548j-5p, hsa-miR-105-5p, hsa-miR-146b-5p, hsa-miR-22-3p, hsa-miR-1293, hsa-miR-3177-3p, hsa-miR-30e-5p, hsa-miR-708-5p, hsa-miR-1296-5p, hsa-miR-338-5p, hsa-miR-365a-3p, hsa-miR-625-5p, hsa-miR-484, hsa-miR-145-5p, hsa-miR-199a-3p, hsa-miR-144-3p, hsa-miR-9-5p, hsa-miR-30e-3p, hsa-let-7c-5p,
hsa-miR-664a-3p, hsa-miR-190a-5p, hsa-miR-1268a, hsa-miR-107, hsa-miR-205-5p, hsa-miR-92b-3p, hsa-miR-370-3p, hsa-miR-92a-1-5p, hsa-miR-3929, hsa-miR-130a-3p, hsa-miR-760, hsa-miR-324-5p, hsa-let-7i, hsa-miR-708-3p, hsa-miR-498-5p, hsa-miR-302b-3p, hsa-miR-206, hsa-miR-1292-5p, hsa-miR-550a-3p, hsa-miR-103a-2-5p, hsa-miR-20a-3p, hsa-miR-155-5p, hsa-miR-519a-3p, hsa-miR-3934-5p, hsa-miR-302b-5p,
hsa-miR-184, hsa-miR-34b-5p, hsa-miR-1226-3p, hsa-miR-31-3p, hsa-miR-28-3p, hsa-miR-222-3p, hsa-mir-877, hsa-miR-29b-2-5p, hsa-miR-1224-3p, hsa-miR-93-3p, hsa-miR-372-3p, hsa-miR-129-1-3p, hsa-miR-302a-3p, hsa-miR-765, hsa-miR-518a-5p, hsa-miR-30c-1-3p, hsa-miR-892b, hsa-miR-326, hsa-miR-1260a, hsa-mir-186, hsa-miR-215-5p, hsa-miR-451a, hsa-miR-26a-5p, hsa-miR-181a-5p, hsa-miR-10a-5p,
hsa-miR-218-5p, hsa-miR-132-3p, hsa-let-7d, hsa-miR-501-5p, hsa-miR-197-3p, hsa-miR-16-2-3p, hsa-miR-1225-3p, hsa-miR-101-5p, hsa-miR-217-5p, hsa-miR-449c-5p, hsa-miR-4326, hsa-miR-3176, hsa-let-7g-3p, hsa-miR-429, hsa-miR-193b-3p, hsa-miR-3679-3p, hsa-let-7d-5p, hsa-miR-454-3p, hsa-miR-18a-5p, hsa-miR-301b-3p, hsa-miR-524-5p, hsa-miR-140-5p, hsa-miR-203a-3p, hsa-miR-185-5p, hsa-miR-423-3p,
hsa-miR-16-1-3p, hsa-miR-192-5p, hsa-miR-937-3p, hsa-let-7e-3p, hsa-miR-214-3p, hsa-miR-223-3p, hsa-miR-373-3p, hsa-miR-24-2-5p, hsa-miR-512-3p, hsa-miR-212-3p, hsa-miR-769-3p, hsa-miR-548h-5p, hsa-miR-520b-3p, hsa-let-7g, hsa-miR-744-5p, hsa-miR-199b-5p, hsa-miR-129-2-3p, hsa-miR-376a-3p, hsa-miR-320c, hsa-miR-520g-3p, hsa-miR-548d-5p, hsa-miR-191-3p, hsa-miR-488-3p, hsa-mir-491, hsa-miR-15a-3p,
hsa-miR-503-5p, hsa-miR-454-5p, hsa-miR-216a-5p, hsa-miR-369-5p, hsa-miR-211-5p, hsa-miR-320a-3p, hsa-miR-324-3p, hsa-miR-497-5p, hsa-miR-361-5p, hsa-miR-126-3p, hsa-miR-628-3p, hsa-miR-9-3p, hsa-miR-93-5p, hsa-miR-590-3p, hsa-mir-106a, hsa-miR-641, hsa-miR-551b-3p, hsa-miR-92a-3p, hsa-miR-148a-5p, hsa-miR-22-5p, hsa-miR-346, hsa-miR-1909-3p, hsa-miR-1180-3p, hsa-miR-16-5p, hsa-miR-26b-3p,
hsa-miR-483-3p, hsa-miR-15a-5p, hsa-miR-3187-3p, hsa-miR-34c-5p, hsa-miR-661, hsa-miR-28-5p, hsa-miR-18b-5p, hsa-miR-103a-3p, hsa-miR-182-5p, hsa-miR-3065-3p, hsa-miR-3200-3p, hsa-miR-876-3p, hsa-miR-615-3p, hsa-miR-139-3p
